Organism: Mus musculus
Source: SMPDB, Enrichment Map gene sets
Note: members projected from human orthologs

Genes (16):
Nfkbia Hras Cacna1d Rela Raf1 Prkca Nfkb1 Plcb1 Mapk1 Prkcb Itpr1 Cacna1s Map2k1 Mapk3 Cacna1c Cacna1f

Pathway: Cadmium Induces DNA Synthesis and Proliferation in Macrophages
Identifier: SMP0063805
